Organism: Homo sapiens
Source: Harmonizome dataset GO Biological Process Annotations
Set type: biological process
Association: gene-biological process associations from curated gene annotations
Measurement: association by literature curation

Genes (5):
- IGSF9B (immunoglobulin superfamily member 9B)
- NLGN2 (neuroligin 2)
- RIMS1 (regulating synaptic membrane exocytosis 1)
- RIMS2 (regulating synaptic membrane exocytosis 2)
- UNC13B (unc-13 homolog B)

Gene list: positive regulation of inhibitory postsynaptic membrane potential
Any process that activates or increases the frequency, rate or extent of inhibitory postsynaptic potential (IPSP). IPSP is a temporary decrease in postsynaptic membrane potential due to the flow of negatively charged ions into the postsynaptic cell. The flow of ions that causes an IPSP is an inhibitory postsynaptic current (IPSC) and makes it more difficult for the neuron to fire an action potential. (Gene Ontology, GO_0097151)
Link: http://amigo.geneontology.org/amigo/term/GO:0097151
